Mitochondrial Encephalopathy
Homo sapiens, Rat Genome Database disease ontology annotations

Identifier: DOID:9007385
Parent terms: is a mitochondrial encephalomyopathy
Evidence codes: IAGP association of genotype and phenotype

Genes annotated directly (10):
- ECHS1 (enoyl-CoA hydratase, short chain 1): IAGP from ClinVar PMID:25741868
- FOXRED1 (FAD dependent oxidoreductase domain containing 1): IAGP from ClinVar PMID:25741868
- MT-ND3 (mitochondrially encoded NADH dehydrogenase 3): IAGP PMID:14705112
- MT-TF (mitochondrially encoded tRNA phenylalanine): IAGP from ClinVar PMID:14597761
- MT-TI (mitochondrially encoded tRNA isoleucine): IAGP from ClinVar PMID:21533077
- MT-TL1 (mitochondrially encoded tRNA leucine 1 (UUA/G)): IAGP from ClinVar PMID:10799437
- MT-TW (mitochondrially encoded tRNA tryptophan): IAGP from ClinVar
- NDUFS1 (NADH:ubiquinone oxidoreductase core subunit S1): IAGP from ClinVar PMID:22499341
- TH (tyrosine hydroxylase): IAGP from ClinVar PMID:25741868
- TIMM50 (translocase of inner mitochondrial membrane 50): IAGP from ClinVar PMID:25741868
